Organism: Schizosaccharomyces pombe
Source: Gene Ontology annotations
Aspect: biological process
Evidence codes: IBA biological aspect of ancestor; IC inferred by curator; IEA electronic annotation; ISO sequence orthology

Genes annotated directly (5):
- SPOM_SPCC13B11.03C (hydroxyacylglutathione hydrolase): involved in, IC; IEA
- glo2 (hydroxyacylglutathione hydrolase Glo2): involved in, ISO
- SPOM_SPAC186.08C (L-lactate dehydrogenase): involved in, IC
- SPOM_SPAC513.07 (flavonol reductase/cinnamoyl-CoA reductase family): involved in, IC
- sdj1 (glyoxylase III Sdj1): involved in, IBA

Genes annotated directly: involved in, IC; IBA (5):
hsp3101, hsp3102, hsp3103, hsp3104, hsp3105

GO term: methylglyoxal catabolic process
The chemical reactions and pathways resulting in the breakdown of methylglyoxal, CH3-CO-CHO, the aldehyde of pyruvic acid.
Identifier: GO:0051596
Synonyms: methylglyoxal breakdown; methylglyoxal catabolism; methylglyoxal degradation
Parent terms: is a methylglyoxal metabolic process; is a ketone catabolic process; is a aldehyde catabolic process; is a cellular detoxification of methylglyoxal
